Organism: Bos taurus
Source: Gene Ontology annotations
Aspect: biological process
Evidence codes: IBA biological aspect of ancestor; IEA electronic annotation; ISS sequence or structural similarity

Genes annotated directly (3):
- ABHD12 (abhydrolase domain containing 12, lysophospholipase): involved in, ISS; IBA; IEA
- ABHD12B (abhydrolase domain containing 12B): involved in, IBA
- ABHD16A (abhydrolase domain containing 16A, phospholipase): involved in, IBA; IEA; ISS

GO term: phosphatidylserine catabolic process
The chemical reactions and pathways resulting in the breakdown of phosphatidylserines, any of a class of glycerophospholipids in which the phosphatidyl group is esterified to the hydroxyl group of L-serine.
Identifier: GO:0006660
Synonyms: phosphatidylserine breakdown; phosphatidylserine catabolism; phosphatidylserine degradation
Parent terms: is a phosphatidylserine metabolic process; is a modified amino acid catabolic process; is a glycerophospholipid catabolic process
